Organism: Homo sapiens
Source: Orphanet rare diseases and associated genes

Associated genes (1):
- POLA1 (DNA polymerase alpha 1, catalytic subunit): disease-causing germline mutation(s), PMID:31006512

Disease: X-linked intellectual disability, Van Esch type
A rare, genetic, syndromic intellectual disability characterized by developmental delay, mild to moderate intellectual disability, low birth weight, moderate to severe short stature, microcephaly and variable hypergonadotropic hypogonadism. Mild facial dismorphism include upslanted palpebral fissures and prominent nasal bridge.
Identifier: ORPHA:163976
Parent terms: is a Multiple congenital anomalies/dysmorphic syndrome-intellectual disability; is a Genetic multiple congenital anomalies/dysmorphic syndrome-intellectual disability; is a Rare disorder with hypergonadotropic hypogonadism
